positive regulation of synaptic transmission, glutamatergic
Canis lupus familiaris, Gene Ontology annotations

Any process that activates, maintains or increases the frequency, rate or extent of glutamatergic synaptic transmission, the process of communication from a neuron to another neuron across a synapse using the neurotransmitter glutamate.

Identifier: GO:0051968
Synonyms: up regulation of synaptic transmission, glutamatergic; up-regulation of synaptic transmission, glutamatergic; upregulation of synaptic transmission, glutamatergic
Parent terms: is a positive regulation of synaptic transmission; is a regulation of synaptic transmission, glutamatergic
Regulates: positively regulates synaptic transmission, glutamatergic
Aspect: biological process
Evidence codes: IBA biological aspect of ancestor; IEA electronic annotation; ISS sequence or structural similarity

Genes annotated directly (1):
- CCL2 (C-C motif chemokine ligand 2): involved in, ISS

Genes annotated directly: involved in, IBA; IEA (6):
CACNG7, CACNG2, NPS, CACNG4, CACNG8, CACNG3

Genes annotated directly: involved in, IEA (4):
- CACNG5 (calcium voltage-gated channel auxiliary subunit gamma 5)
- CCR2 (C-C motif chemokine receptor 2)
- NLGN2 (neuroligin 2)
- SHANK3 (SH3 and multiple ankyrin repeat domains 3)
